# L-arginine

Organism: Homo sapiens
Source: DSigDB
Evidence: PubChem bioassay activity

Targets (1):
- CYP1A2 (cytochrome P450 family 1 subfamily A member 2)
